Compound: L-765314
Species: Homo sapiens
Database: Probes & Drugs

Targets (12):
- HSD17B10 (hydroxysteroid 17-beta dehydrogenase 10): biochemical pActivity 4.6
- THPO (thrombopoietin): biochemical pActivity 4.9
- HIF1A (hypoxia inducible factor 1 subunit alpha): biochemical pActivity 5.2
- CHRM1 (cholinergic receptor muscarinic 1): biochemical pActivity 4.7
- ADRA1D (adrenoceptor alpha 1D): biochemical pActivity 7.47
- CYP2D6 (cytochrome P450 family 2 subfamily D member 6 (gene/pseudogene)): biochemical pActivity 4.5
- RORC (RAR related orphan receptor C): biochemical pActivity 4.7
- CYP3A4 (cytochrome P450 family 3 subfamily A member 4): biochemical pActivity 5.4
- ADRA1B (adrenoceptor alpha 1B): antagonist; biochemical pActivity 7.7
- ADRA1A (adrenoceptor alpha 1A): biochemical pActivity 6.38
- GLA (galactosidase alpha): biochemical pActivity 4.45
- TSHR (thyroid stimulating hormone receptor): biochemical pActivity 6.1
